# eRF1 methyltransferase complex

Organism: Rattus norvegicus
Source: Gene Ontology annotations
Aspect: cellular component
Evidence codes: IBA biological aspect of ancestor

A protein complex required for the methylation of a glutamine (Gln) residue in the protein release factor eRF1. In S. cerevisiae, this complex consists of at least Trm112p and Mtq2p.

Genes annotated directly (1):
- Hemk2 (HemK methyltransferase 2, ETF1 glutamine and histone H4 lysine): part of, IBA

Identifier: GO:0035657
Synonyms: eRF1 MTase complex
Parent terms: is a methyltransferase complex
